# nucleophagy

Organism: Candida albicans SC5314
Source: Gene Ontology annotations
Aspect: biological process
Evidence codes: IBA biological aspect of ancestor

A form of autophagy, by which damaged or non-essential parts of the nucleus, or even an entire nucleus is degraded.

Genes annotated directly: involved in, IBA (5):
ATG18, CAALFM_C100860WA, CAALFM_C103330CA, CAALFM_C302930WA, CAALFM_C405350WA

Further genes annotated to more specific terms (15):
- APG7 (Apg7p)
- ATG1 (serine/threonine protein kinase)
- ATG11
- ATG12
- ATG13
- ATG15 (triglyceride lipase)
- ATG17
- ATG5
- ATG9 (autophagy protein)
- CAALFM_CR03220CA (cysteine protease)
- OBPA (oxysterol-binding protein related protein)
- OSH2
- OSH3 (oxysterol-binding protein related protein)
- SNX4 (Snx4p)
- SPO72 (Spo72p)

Identifier: GO:0044804
Synonyms: autophagy of nucleus
Parent terms: is a macroautophagy
Child terms with annotated genes: piecemeal microautophagy of the nucleus (15)
